Organism: Homo sapiens
Source: Harmonizome dataset GO Biological Process Annotations 2025
Set type: biological process
Association: gene-biological process associations from curated gene annotations
Measurement: association by literature curation

Genes (18):
- CAPN3 (calpain 3)
- CDKN2A (cyclin dependent kinase inhibitor 2A)
- CTNNB1 (catenin beta 1)
- EGR1 (early growth response 1)
- FSCB (fibrous sheath CABYR binding protein)
- GNL3 (G protein nucleolar 3)
- GNL3L (G protein nucleolar 3 like)
- HDAC4 (histone deacetylase 4)
- MAGEA2 (MAGE family member A2)
- MUL1 (mitochondrial E3 ubiquitin protein ligase 1)
- PARK7 (Parkinsonism associated deglycase)
- PIAS1 (protein inhibitor of activated STAT 1)
- PIAS3 (protein inhibitor of activated STAT 3)
- PIAS4 (protein inhibitor of activated STAT 4)
- RASD2 (RASD family member 2)
- RWDD3 (RWD domain containing 3)
- SAE1 (SUMO1 activating enzyme subunit 1)
- UBA2 (ubiquitin like modifier activating enzyme 2)

Gene list: regulation of protein sumoylation
Any process that modulates the frequency, rate or extent of the addition of SUMO groups to a protein. (Gene Ontology, GO_0033233)
Link: http://amigo.geneontology.org/amigo/term/GO:0033233
